alpha-beta t cell receptor complex
Homo sapiens, Harmonizome dataset COMPARTMENTS Text-mining Protein Localization Evidence Scores

A T cell receptor complex in which the TCR heterodimer comprises alpha and beta chains, associated with the CD3 complex; recognizes a complex consisting of an antigen-derived peptide bound to a class I or class II MHC protein. (Gene Ontology, GO_0042105)

Set type: cellular component
Association: protein-cellular component associations from automated text-mining of biomedical literature
Measurement: association by text-mining

Genes (109):
- CD4 (CD4 molecule)
- TRAC (T cell receptor alpha constant)
- HLA-B (major histocompatibility complex, class I, B)
- NT5C (5', 3'-nucleotidase, cytosolic)
- CD5 (CD5 molecule)
- THY1 (Thy-1 cell surface antigen)
- CD48 (CD48 molecule)
- CD3G (CD3 gamma subunit of T-cell receptor complex)
- KLRB1 (killer cell lectin like receptor B1)
- CD69 (CD69 molecule)
- CD3D (CD3 delta subunit of T-cell receptor complex)
- HLA-A (major histocompatibility complex, class I, A)
- CD8B (CD8 subunit beta)
- CD1D (CD1d molecule)
- RAG2 (recombination activating 2)
- IL2 (interleukin 2)
- TRBV9 (T cell receptor beta variable 9)
- FCER1G (Fc epsilon receptor Ig)
- IL7 (interleukin 7)
- GNG8 (G protein subunit gamma 8)
- CD44 (CD44 molecule (IN blood group))
- CD1B (CD1b molecule)
- KLRD1 (killer cell lectin like receptor D1)
- RAG1 (recombination activating 1)
- LCK (LCK proto-oncogene, Src family tyrosine kinase)
- CD247 (CD247 molecule)
- NCAM1 (neural cell adhesion molecule 1)
- HLA-E (major histocompatibility complex, class I, E)
- PTPRC (protein tyrosine phosphatase receptor type C)
- CCL25 (C-C motif chemokine ligand 25)
- CXCR5 (C-X-C motif chemokine receptor 5)
- B2M (beta-2-microglobulin)
- HYI (hydroxypyruvate isomerase (putative))
- KLRA1P (killer cell lectin like receptor A1, pseudogene)
- CRTAM (cytotoxic and regulatory T cell molecule)
- PBX3 (PBX homeobox 3)
- KLRC1 (killer cell lectin like receptor C1)
- IL2RA (interleukin 2 receptor subunit alpha)
- CD19 (CD19 molecule)
- MDFI (MyoD family inhibitor)
- FOXP3 (forkhead box P3)
- SELL (selectin L)
- CD79A (CD79a molecule)
- NAT8 (N-acetyltransferase 8 (putative))
- PTCRA (pre T cell antigen receptor alpha)
- CTLA4 (cytotoxic T-lymphocyte associated protein 4)
- KIR2DL1 (killer cell immunoglobulin like receptor, two Ig domains and long cytoplasmic tail 1)
- MYOM3 (myomesin 3)
- IL4 (interleukin 4)
- CD40LG (CD40 ligand)
- TCF12 (transcription factor 12)
- HLA-C (major histocompatibility complex, class I, C)
- SBF1 (SET binding factor 1)
- HAUS3 (HAUS augmin like complex subunit 3)
- SLC15A3 (solute carrier family 15 member 3)
- CNST (consortin, connexin sorting protein)
- CDR2 (cerebellar degeneration related protein 2)
- CDR1 (cerebellar degeneration related 1)
- PRAME (PRAME nuclear receptor transcriptional regulator)
- ERCC6 (ERCC excision repair 6, chromatin remodeling factor)
- TGFB1 (transforming growth factor beta 1)
- SLAMF6 (SLAM family member 6)
- ICAM1 (intercellular adhesion molecule 1)
- CCR6 (C-C motif chemokine receptor 6)
- KLRK1 (killer cell lectin like receptor K1)
- DPT (dermatopontin)
- IL5 (interleukin 5)
- FYN (FYN proto-oncogene, Src family tyrosine kinase)
- DHDH (dihydrodiol dehydrogenase)
- MOG (myelin oligodendrocyte glycoprotein)
- PBX2 (PBX homeobox 2)
- TYROBP (transmembrane immune signaling adaptor TYROBP)
- MBP (myelin basic protein)
- MAGEA4 (MAGE family member A4)
- B3GAT1 (beta-1,3-glucuronyltransferase 1)
- CD276 (CD276 molecule)
- CD38 (CD38 molecule)
- KLRC2 (killer cell lectin like receptor C2)
- CD3E (CD3 epsilon subunit of T-cell receptor complex)
- GZMA (granzyme A)
- FABP2 (fatty acid binding protein 2)
- LAT (linker for activation of T cells)
- IL7R (interleukin 7 receptor)
- MICA (MHC class I polypeptide-related sequence A)
- LAT2 (linker for activation of T cells family member 2)
- ITGA4 (integrin subunit alpha 4)
- IGHV3-9 (immunoglobulin heavy variable 3-9)
- KIR2DL2 (killer cell immunoglobulin like receptor, two Ig domains and long cytoplasmic tail 2)
- LTA (lymphotoxin alpha)
- LGALS7B (galectin 7B)
- ITGAL (integrin subunit alpha L)
- TBX21 (T-box transcription factor 21)
- DLL1 (delta like canonical Notch ligand 1)
- LCP2 (lymphocyte cytosolic protein 2)
- RAE1 (ribonucleic acid export 1)
- ITGAM (integrin subunit alpha M)
- NOTCH1 (notch receptor 1)
- PRF1 (perforin 1)
- PCYT1A (phosphate cytidylyltransferase 1A, choline)
- IL17A (interleukin 17A)
- KIR3DL1 (killer cell immunoglobulin like receptor, three Ig domains and long cytoplasmic tail 1)
- AMH (anti-Mullerian hormone)
- C5 (complement C5)
- NELFCD (negative elongation factor complex member C/D)
- CD8A (CD8 subunit alpha)
- SIGLEC10 (sialic acid binding Ig like lectin 10)
- MAGEA3 (MAGE family member A3)
- LSS (lanosterol synthase)
- LAG3 (lymphocyte activating 3)
